Organism: Gallus gallus
Source: Gene Ontology annotations
Aspect: molecular function
Evidence codes: IDA direct assay

Genes annotated directly (2):
- LYZ (lysozyme): enables, IDA PMID:16721662
- ENGASE (endo-beta-N-acetylglucosaminidase): enables, IDA PMID:16721662

GO term: beta-N-acetylglucosaminidase activity
Catalysis of the hydrolysis of terminal non-reducing N-acetyl-D-glucosamine residues in N-acetyl-beta-D-glucosaminides.
Identifier: GO:0016231
Parent terms: is a beta-N-acetylhexosaminidase activity
